Muscle satellite cell, Muscle
Homo sapiens, CellMarker 2.0

Cell Ontology: CL:0000514
Papers: Myofibre damage in human skeletal muscle: effects of electrical stimulation versus voluntary contraction. The Journal of physiology 2007 (PMID 17584833) | Reduced satellite cell population may lead to contractures in children with cerebral palsy. Developmental medicine and child neurology 2012 (PMID 23210987) | Isolation of progenitors that exhibit myogenic/osteogenic bipotency in vitro by fluorescence-activated cell sorting from human fetal muscle. Stem cell reports 2014 (PMID 24678452) | ATOH8: a novel marker in human muscle fiber regeneration. Histochemistry and cell biology 2014 (PMID 25514850) | Cell-Surface Protein Profiling Identifies Distinctive Markers of Progenitor Cells in Human Skeletal Muscle. Stem cell reports 2016 (PMID 27509136) | CD82 Is a Marker for Prospective Isolation of Human Muscle Satellite Cells and Is Linked to Muscular Dystrophies. Cell stem cell 2016 (PMID 27641304) | Isolation of Progenitors that Exhibit Myogenic/Osteogenic Bipotency In Vitro by Fluorescence-Activated Cell Sorting from Human Fetal Muscle.   (PMID 28039752) | Quiescence of human muscle stem cells is favored by culture on natural biopolymeric films. Stem cell research & therapy 2017 (PMID 28464938)
Tissue: Muscle
Condition: normal

Marker genes (5):
- NCAM1 (neural cell adhesion molecule 1): reported as NCAM; experiment (PMID 23210987, 31852888)
- SOX8 (SRY-box transcription factor 8): experiment (PMID 32234209)
- CD82 (CD82 molecule): experiment (PMID 27509136, 27641304)
- CDCP1 (CUB domain containing protein 1): reported as CD318; experiment (PMID 27509136)
- PAX7 (paired box 7): experiment (PMID 35302846)
